Charcot-Marie-Tooth disease type 3
Mus musculus, Alliance of Genome Resources disease annotations

A Charcot-Marie-Tooth disease that is characterized by motor and sensory peripheral neuropathies caused by demyelination.

Identifier: DOID:0050540
Synonyms: CMT3; Dejerine Sottas disease; Dejerine-Sottas hypertrophic neuropathy; Dejerine Sottas neuropathy; Dejerine-Sottas neuropathy, autosomal dominant; Dejerine Sottas syndrome
Parent terms: is a autosomal dominant disease; is a autosomal recessive disease; is a Charcot-Marie-Tooth disease
Evidence codes: IEA electronic annotation; TAS traceable author statement

Associated genes (4):
- Egr2 (early growth response 2): implicated via orthology, IEA based on EGR2 (Hsa)
- Mpz (myelin protein zero): implicated, TAS (Tg(Mpz*S63C)33Mes) PMID:16495463; TAS (Tg(Mpz*S63C)32Mes) PMID:16495463; TAS (Mpz<tm1Msch>) PMID:7581451 | implicated via orthology, IEA based on MPZ (Hsa)
- Pmp22 (peripheral myelin protein 22): implicated via orthology, IEA based on PMP22 (Hsa) | implicated, TAS (Pmp22<Tr-2J>)
- Prx (periaxin): implicated via orthology, IEA based on PRX (Hsa)
